# TG(24:0/24:0/20:2n6)

Organism: Homo sapiens
Source: Harmonizome dataset HMDB Metabolites of Enzymes
Set type: metabolite
Association: protein-metabolite associations by manual literature curation
Measurement: association by literature curation

Genes (34):
APOA1, APOA4, APOA5, APOB, APOC3, APOE, CD36, CEL, CES1, CETP, CPT1A, CPT1B, CPT2, DGAT1, DGAT2, LIPA, LIPC, LIPE, LIPF, LIPG, LPL, MGLL, MOGAT1, MOGAT2, MOGAT3,
MTTP, P4HB, PLB1, PNLIP, PNLIPRP1, PNLIPRP2, PNPLA3, PNPLA4, SLC27A1

Link: http://www.hmdb.ca/metabolites/HMDB47160
